Organism: Macaca mulatta
Source: Gene Ontology annotations
Aspect: biological process
Evidence codes: IEA electronic annotation

Genes annotated directly (1):
- AGER (advanced glycosylation end-product specific receptor): involved in, IEA

GO term: positive regulation of endothelin production
Any process that activates or increases the frequency, rate or extent of endothelin production.
Identifier: GO:1904472
Synonyms: up regulation of endothelin secretion; up-regulation of endothelin secretion; upregulation of endothelin secretion
Parent terms: is a positive regulation of cytokine production; is a regulation of endothelin production
Regulates: positively regulates endothelin production
